Phenotype: pCC neuron
Species: Drosophila melanogaster
Database: FlyBase phenotype annotations (phenotypic class, or the anatomical structure affected)
Description: Interneuron that is born from the first GMC to bud from neuroblast NB1-1 (GMC1-1a) and is part of the Notch ON hemilineage (Skeath and Doe, 1998). Its large, round cell body is located just posterior, medial and ventral to its sibling, the MN-DA1 (aCC) motor neuron (FBbt:00001447). It extends a neurite anteriorly along one of the longitudinal fascicles (Doe et al., 1988). It expresses even-skipped (Manning et al., 2012).
Identifier: FBbt:00001448
Synonyms: posterior corner cell; sibling of aCC
Parent terms: is a lineage NB1-1 primary interneuron; is a Notch ON hemilineage primary neuron

Genes whose perturbation gives this phenotype (31):
- arm (armadillo): arm<4> PMID:9635189
- chb (chromosome bows): chb<4> PMID:15207236
- CycA (Cyclin A): CycA<04335> (precursor) PMID:10331986; CycA<04335> PMID:10331986
- D (Dichaete): D<r72> PMID:12183374
- Delta (delta): Delta<3> PMID:9550718
- dock (dreadlocks): dock<04723> PMID:14527437
- fand (fandango): fand<05488> PMID:9636088
- fra (frazzled): fra<unspecified> PMID:15716500
- gcm (glial cells missing): gcm<1> PMID:11277403
- gsb (gooseberry): gsb<IIX62> PMID:8026326; gsb<hs.PZ> (heat sensitive) PMID:8026326
- gsb-n (gooseberry-neuro): gsb-n<hs.PZ> PMID:8026326
- hb (hunchback): hb<12> PMID:11861485
- insc (inscuteable): insc<22> (somatic clone) PMID:19782677; insc<22> PMID:9637687
- mam (mastermind): mam<C242> PMID:9637687; mam<10> PMID:9550718; mam<3.177> PMID:9917364
- mas (masquerade): mas<xs76> PMID:8817456; mas<154> PMID:8817456; mas<x124> PMID:8817456
- mmy (mummy): mmy<slm> (embryonic stage) PMID:28634210
- N (Notch): N<l1N-ts1> PMID:9637687; N<int.hs> (ectopic, heat sensitive) PMID:10534619; N<l1N-ts1> (somatic clone) PMID:11262244; 2 more
- nerfin-1 (nervous fingers 1): nerfin-1<54> PMID:15617679
- numb (numb): numb<4> (ectopic, germline clone) PMID:10534619; numb<2> (ectopic, germline clone) PMID:10534619
- Ppt1 (Palmitoyl-protein thioesterase 1): Ppt1<A179T> (embryonic stage 11, increased number) PMID:21203506; Ppt1<S77F> (embryonic stage 11, increased number) PMID:21203506; Ppt1<A179T> (embryonic stage 12, increased number) PMID:21203506; 2 more
- pros (prospero): pros<m1> PMID:1673362; pros<17> PMID:16564014; pros<m4> PMID:1673362; 3 more
- ptc (patched): ptc<unspecified> PMID:15754211
- Ptp52F (Protein tyrosine phosphatase 52F): Ptp52F<18.3> PMID:11684671
- Rca1 (Regulator of cyclin A1): Rca1<03300> PMID:10331986; Rca1<03300> (precursor) PMID:10331986
- robo1 (roundabout 1): robo1<5> PMID:9458045; robo1<3> PMID:9458045; robo1<1> PMID:12453459; 6 more
- sli (slit): sli<2> (embryonic stage) PMID:28634210; sli<GA20> PMID:11688564; sli<2> PMID:10102267; 1 more
- Sos (Son of sevenless): Sos<e49> PMID:12453459
- SoxN (SoxNeuro): SoxN<GA1192> PMID:12183372
- spdo (sanpodo): spdo<G104> PMID:9550718
- stg (string): stg<6> PMID:10331986; stg<6> (precursor) PMID:10331986
- vnd (ventral nervous system defective): vnd<hs.PM> PMID:9832511; vnd<D38> PMID:9832512
